# Cyanelle

Organism: Homo sapiens
Source: Harmonizome dataset COMPARTMENTS Text-mining Protein Localization Evidence Scores 2025
Set type: cellular component
Association: protein-cellular component associations from automated text-mining of biomedical literature
Measurement: association by text-mining

A plastid that contains unstacked, phycobilisome-bearing thylakoid membranes and is surrounded by a double membrane with a peptidoglycan layer in the intermembrane space between the two envelope membranes. Cyanelles are characteristic of algae in the class Glaucophyta, and may represent an ancestral form of plastid. (Gene Ontology, GO_0009842)

Genes (191):
MRPL3, RPL3, PRORP, MRPL9, SAMM50, RPS18, POP5, NLRP2B, XPNPEP3, RPS10, RPL35, POP7, CACNA1A, TRMT10C, HSD17B10, RPL36, RPS8, RPL6, OTUD7B, RPL8, TKTL2, RPS14, TKTL1, GLMN, TKT,
TRPV2, NARS2, KY, LINS1, HSPD1, TOMM40, TRABD2A, RPP30, RPL22, NARS1, RPS2, ABO, RPS19, NUCB1, SPINK1, IMMP1L, YME1L1, BFSP2, PGPEP1, RPLP1, BEST2, RPL5, QTRT1, USPL1, RPS3,
ATP5IF1, DAZAP2, BBOX1, PYGB, HPGDS, DDX28, PAM16, FARS2, DELE1, ATP23, TTC19, BLVRA, MTCH1, TBL1X, GDPGP1, PTER, SLC35B2, HTRA1, H2AC4, STATH, CYP4F3, RNF7, POLR2A, FPGS, POLR2F,
PMPCB, MTFMT, IMMP2L, H2AC11, PMPCA, TIMM21, PNRC1, DPP3, FASTK, QARS1, CIAPIN1, DCLRE1A, NAA10, MED28, UBL4A, RHOD, ATP5MC2, H6PD, MTPN, DARS2, CIAO3, IMPA1, ACLY, SMG5, CRYGD,
ALG11, HSPA4, GINS3, PLAA, ELAC2, GAA, TRMU, PCDHB11, LOC102724560, APEH, OXSM, AFM, ZP4, HAAO, PLPP2, AARS2, PPP1R8, AFAP1, SARS2, NAA15, OTULIN, PCDHGA5, PROC, GALE, SMG6,
CTSL, MTCH2, PSMD7, ATP5MC3, HTN1, CARD8, RPL27, FASLG, HTN3, DNAJC19, HSPE1, LEMD2, AHSA1, PIDD1, COX11, CLEC5A, PERP, FUS, CLCA4, MEOX2, CLPP, NXN, MMEL1, TIMM8A, ATP5MC1,
CLCA2, MRS2, YARS2, F13A1, COX6B1, UGDH, AFG3L2, SLC4A7, MYBPH, ADGRE2, TIMM44, PITRM1, C4BPA, PLPP3, ADRM1, TIMM17A, GBE1, MCAT, RGN, MARCHF6, FAM20C, AGL, MPZ, UGP2, PRH1,
NMNAT1, CCNI, PRH2, ATP6V1A, CHCHD4, LARS2, FCER2, SLC38A5, DYNC1I2, STIP1, INSM1, DNAJB9, ABCB5, RPS6KA5, CLCA1, H1-5

Link: http://amigo.geneontology.org/amigo/term/GO:0009842
